GO term: leukotriene-C4 synthase activity
Species: Xenopus laevis
Database: Gene Ontology annotations
Description: Catalysis of the reaction: leukotriene C(4) = glutathione + leukotriene A(4).
Identifier: GO:0004464
Parent terms: is a carbon-sulfur lyase activity
Aspect: molecular function
Evidence codes: IEA electronic annotation

Genes annotated directly (3):
- mgst3.L (microsomal glutathione S-transferase 3 L homeolog): enables, IEA
- mgst3.S (microsomal glutathione S-transferase 3 S homeolog): enables, IEA
- XB5796436.L (provisional ortholog of microsomal glutathione S-transferase 3 L homeolog): enables, IEA
